Organism: Homo sapiens
Source: Enrichr library Rummagene signatures
Set type: gene sets mined from supplementary tables of open-access papers
Resource: https://rummagene.com/

Labelled down (13):
- ABCC4 (ATP binding cassette subfamily C member 4 (PEL blood group))
- ASPM (assembly factor for spindle microtubules)
- CCNB3 (cyclin B3)
- HPGD (15-hydroxyprostaglandin dehydrogenase)
- MGAM2 (maltase-glucoamylase 2 (putative))
- NOX1 (NADPH oxidase 1)
- ONECUT2 (one cut homeobox 2)
- RNF144B (ring finger protein 144B)
- SESN3 (sestrin 3)
- SLC17A4 (solute carrier family 17 member 4)
- SLC40A1 (solute carrier family 40 member 1)
- SLITRK6 (SLIT and NTRK like family member 6)
- SORBS2 (sorbin and SH3 domain containing 2)

Gene list: PMC6327034-41467 2018 7859 MOESM3 ESM.xlsx-Top 20 Down regulated-Top 20 Down-Regulated DEGs For UroA50 VS Control P 0 05 Q 1 log2FC 0
Study: PMC6327034
